InterPro Predicted Protein Domain Annotations
Organism: Homo sapiens
Source: Harmonizome
Protein domains predicted for gene products based on sequence similarity to known domain signatures

CD59 glycoprotein: CD59
Clathrin, heavy chain, propeller, N-terminal: CLTC, CLTCL1
Adaptor protein complex AP-3, delta subunit: AP3D1
Phosphorylase kinase, gamma catalytic subunit: PHKG1, PHKG2
Bovine leukaemia virus receptor: AP3D1
Uncharacterised protein family UPF0001: PLPBP
Ribosomal protein L44e: RPL36A, RPL36AL
RING-type zinc-finger, LisH dimerisation motif: NSMCE2, RMND5A, RMND5B, TRIM32
Oxidoreductase, molybdopterin-binding domain: SUOX
Potassium channel, voltage-dependent, beta subunit, KCNAB: KCNAB1, KCNAB2, KCNAB3
Lipoprotein lipase: LIPG, LPL
Folliculin-interacting protein family: FNIP1, FNIP2
Cysteamine dioxygenase: ADO
EH domain-binding protein 1-like protein 1: EHBP1L1
Telomere-associated protein Rif1, N-terminal: RIF1
Cytochrome b reductase 1: CYBRD1
Ribosomal RNA-processing protein 7: RRP7A
RNA 3'-terminal phosphate cyclase type 2: RCL1
Polycystic kidney disease type 1 protein: PKD1, PKD1L3
MoeA, C-terminal, domain IV: GPHN
Pseudokinase tribbles family/serine-threonine-protein kinase 40: STK40, TRIB1, TRIB2, TRIB3
Glycoside hydrolase, family 29: FUCA1, FUCA2
GyrI-like small molecule binding domain: TEX264
Nicotinate-nucleotide pyrophosphorylase: QPRT
Phosphoinositide-binding clathrin adaptor, domain 2: PICALM, SNAP91
U6 snRNA-associated Sm-like protein LSm2: LSM2
NADH-ubiquinone oxidoreductase, 20 Kd subunit: NDUFS7
Protein HGH1 C-terminal: HGH1
Retinoic acid-induced protein 2/sine oculis-binding protein homologue: RAI2, SOBP
Adenylate kinase, active site lid domain: AK2, AK3, AK8, LOC100507855
